ERGONOVINE
Homo sapiens, Probes & Drugs

Targets (5):
- ADRA1A (adrenoceptor alpha 1A): biochemical pActivity 5.8
- HTR1E (5-hydroxytryptamine receptor 1E): biochemical pActivity 7.06
- HTR2A (5-hydroxytryptamine receptor 2A): biochemical pActivity 8.42
- HTR2C (5-hydroxytryptamine receptor 2C): biochemical pActivity 7.51
- HTR7 (5-hydroxytryptamine receptor 7): biochemical pActivity 5.8
